Gene set: STRIP2
Species: Homo sapiens
Database: Harmonizome dataset Pathway Commons Protein-Protein Interactions
Description: striatin interacting protein 2.  (NCBI Entrez Gene Database, 57464)
Link: http://www.ncbi.nlm.nih.gov/gene/57464
Set type: interacting protein
Association: protein-protein associations from low-throughput or high-throughput protein-protein interaction data
Measurement: association by data aggregation

Genes (49):
ACACA ALDH18A1 APP BICD2 CACYBP CCT2 CCT3 CCT4 CCT5 CCT6A CCT6B CCT7 CCT8 COL4A5 CTTNBP2 CTTNBP2NL DNAJA2 DYNLL1 FGFR1OP2 GCC2 GOLGA2 HECTD1 HERC2 KEAP1 MAP4K4
MOB4 PDCD10 PGAM5 PPP2CA PPP2CB PPP2R1A PPP2R1B PROSER2 RABEP1 RABGEF1 RUVBL2 SIKE1 SLMAP STK24 STK25 STRIP1 STRN STRN3 STRN4 TAOK1 TCP1 TRAF3IP3 UBC ZRANB1
